Gene list: GOBP_POSITIVE_REGULATION_OF_RAC_PROTEIN_SIGNAL_TRANSDUCTION
Species: Mus musculus
Database: MSigDB 2026.2.Mm, GO biological process
Description: positive regulation of Rac protein signal transduction
Exact source: GO:0035022

Members (24):
Rasgrf1, Kras, Pik3cg, Agrn, Crk, Cdkl5, Tns3, Camk2d, Crkl, Fnta, Dynlt1b, Ccl19, Rtn4, Src, Pik3cb, Ccr7, Dok7, Dag1, Musk, Lrp4, Wnt5a, Dock2, Lama1, Auts2
